Set: SCARF1
Species: Homo sapiens
Database: Harmonizome dataset Pathway Commons Protein-Protein Interactions
Description: scavenger receptor class F, member 1. The protein encoded by this gene is a scavenger receptor that is expressed in endothelial cells. It regulates the uptake of chemically modified low density lipoproteins, including acetylated low density lipoprotein (Ac-LDL), and it may be involved in atherogenesis. This gene is regulated by the transcription factors ZNF444/EZF-2 and SP1. Alternative splicing results in multiple transcript variants. [provided by RefSeq, Apr 2013] (NCBI Entrez Gene Database, 8578)
Link: http://www.ncbi.nlm.nih.gov/gene/8578
Set type: interacting protein
Association: protein-protein associations from low-throughput or high-throughput protein-protein interaction data
Measurement: association by data aggregation

Genes (2):
CALR, SCARF2
